Organism: Mus musculus
Source: miEAA, NPInter mature

microRNAs (1):
mmu-miR-409-3p

microRNA set: NONMMUG032806
